Transcription factor: YBX3 (Y-box binding protein 3)
Species: Homo sapiens
Database: ChEA3 tissue library, hematopoietic
Content: genes co-expressed with the factor in samples of this tissue

Co-expressed genes (300):
NFYA, HIPK1, ATP6V0CP2, JUND, TNS1, FOXO4, AC007899.3, UBALD1, DMTN, FAM117A, NHLRC4, TRIM58, MYO18A, HECTD4, JAZF1, YPEL4, WDTC1, STRADB, XPO7, PIGQ, EIF2AK1, TRIM10, KHNYN, KLF13, PAGE2B,
SLC2A1, RBM38, GYPC, PHOSPHO1, EPB42, SLC4A1, ACHE, MAPK8IP3, MKNK2, ATOSB, NATD1, UBXN6, FHDC1, MXI1, MAP2K3, RANBP10, FOSB, MCL1, RNF10, PCBP1, SF1, RP11-1212A22.1, TMCC2, HNRNPUL1, MIMS2,
FKBP8, NFIX, DNAJB2, HEMGN, NOP53, CDKN1B, SRRM2, TPT1, ATXN2L, PAQR9, UBAP1, CICP14, ALAS2, TBC1D22B, FZR1, EIF5, UBE2H, HDGF, PBXIP1, CIC, TLE5, R3HDM4, SELENBP1, HBM, GMPR,
MEGF6, SBF1, MLXIP, CTC-281F24.5, SLC6A9, PNPT1P2, ARHGAP23, BCL2L1, KLHDC8A, STK11, RP11-958N24.1, HBD, SLC25A39, RP11-709A23.2, PER1, QSOX2, TCP11L2, KLF6, PPP1R15A, TNK2, EPB41, USP12, PLEK2, H1-10, SNCA,
PKD1P1, CLK3, RNF11, KRT1, ARHGAP33, MLLT6, SLC30A1, ANAPC2, LENG8, GYPA, BPGM, TSPAN5, CSRNP1, GSK3A, PNPLA2, H1-0, JUN, AQP1, GLRX5, RP11-488L18.4, GTPBP1, PBX2, IFIT1B, RAB3IL1, RP11-730A19.9,
RP3-465N24.5, OSBP2, SIAH2, SLC6A8, MTA1, WNK1, E2F4, RP11-281P11.1, HNRNPL, MYO15B, MAFK, DCAF12, MAF1, FURIN, FBRS, BSG, ABCB10, PPP2R5B, MKRN1, PPP3R1, TMEM63B, FOXO3, ZER1, TMOD1, SDE2,
ACIN1, ANKRD9, TRAK2, RASGRP2, PIM1, KDM5C, KAT2B, ZNF653, ATN1, BRD2, IGHV5-78, INTS1, RIOK3, TSPO2, REXO1, MED25, CHPF2, SYNGAP1, FECH, DUSP8P5, SLC25A37, ZNF219, TENT5C, TRA2B, ESYT2,
PNP, KMT2D, ABCB6, BAG6, MNMIP1, ZMIZ1, TNRC18, CRAMP1, NUMA1, KLF16, FAM53B, IGFALS, MBNL3, PRRC2A, ZNF474, CCNI, MAN1A1, RP11-110I1.5, MAZ, NCOR2, SLC12A7, PITHD1, SNRNP70, MSI2, TERF2IP,
RP11-372E1.7, DCAF15, BNIP3L, FBRSL1, SLC36A1, ILF3, SERTAD2, RHPN1, TOP1, LRP10, RNF123, BTNL10P, PHF2, NEURL4, ZNF598, BAHCC1, PPAN-P2RY11, GAB1, AKAP8L, PLXND1, USF2, MRGPRE, SF3A2, ARHGEF2, OR6K4P,
KDM2A, PPP6R1, ZNF777, SOX6, BCR, ADD1, MARCHF8, NUDT4, ARGLU1, CNOT3, SMARCD1, CDC34, KLF1, KLF3, GUK1, CLSTN1, PIEZO1, LRCH4, HNRNPUL2-BSCL2, OMP, SH3GLB2, RGCC, SRXN1, GRK2, SUN2,
BTG2, MID1IP1, TINF2, SF3A1, DYRK1A, MEF2D, UBE2B, CHST2, ZDHHC8, GYPB, SLC22A23, SOFU1, FBXO30, GNA15, PRR14, CPEB4, UBALD2, CHST11, SPPL2B, RP3-431A14.4, ADIPOR1, MBD6, RAP1GAP, AHSP, DDX17,
ZNF628, RP11-65B23.5, EHBP1L1, SLC7A5, RAPGEF2, PHF1, TSC22D4, RHCE, WASF2, GRIK5, DOT1L, UBTF, ULK1, RP11-367O10.1, ZNF768, RP11-697E2.7, GARIN1A, UBQLN1, CH507-42P11.8, CMPK1, ZNF316, ATF4, RP11-156P1.2, KLF2, HBA2
